Organism: Homo sapiens
Source: miEAA, miRPathDB GO Biological process mature

microRNAs (2):
hsa-miR-126-3p, hsa-miR-221-3p

microRNA set: detection of mechanical stimulus involved in sensory perception
